positive regulation of cell cycle G2/M phase transition
Homo sapiens, miEAA, miRPathDB GO Biological process mature

microRNAs (18):
hsa-miR-15a-5p, hsa-miR-15b-5p, hsa-miR-182-5p, hsa-miR-192-5p, hsa-miR-195-5p, hsa-miR-206, hsa-miR-215-5p, hsa-miR-29a-3p, hsa-miR-34c-5p, hsa-miR-3648, hsa-miR-424-5p, hsa-miR-4468, hsa-miR-449a, hsa-miR-497-5p, hsa-miR-548ad-3p, hsa-miR-6838-5p, hsa-miR-892b, hsa-miR-92a-3p
